mmu-miR-139-5p
Mus musculus, miRecords validated targets

Validated targets (1):
- Foxo1 (forkhead box O1): PMID 19883627
